# Alport syndrome 3A

Organism: Mus musculus
Source: Alliance of Genome Resources disease annotations
Evidence codes: IEA electronic annotation

An Alport syndrome that has material basis in heterozygous mutation in the COL4A3 gene.

Associated genes (2):
- Col4a3 (collagen, type IV, alpha 3): implicated via orthology, IEA based on COL4A3 (Hsa)
- Myh9 (myosin, heavy polypeptide 9, non-muscle): implicated via orthology, IEA based on MYH9 (Hsa)

Identifier: DOID:0110032
Synonyms: ALPORT SYNDROME, AUTOSOMAL-DOMINANT; ATS3A; AUTOSOMAL DOMINANT ALPORT SYNDROME; autosomal dominant Alport syndrome 3A; renal failure, and sensorineural hearing loss
Parent terms: is a autosomal dominant disease; is a Alport syndrome
